Set: TESK2
Species: Homo sapiens
Database: Harmonizome dataset Pathway Commons Protein-Protein Interactions
Description: testis-specific kinase 2. This gene product is a serine/threonine protein kinase that contains an N-terminal protein kinase domain that is structurally similar to the kinase domains of testis-specific protein kinase-1 and the LIM motif-containing protein kinases (LIMKs). Its overall structure is most related to the former, indicating that it belongs to the TESK subgroup of the LIMK/TESK family of protein kinases. This gene is predominantly expressed in testis and prostate. The developmental expression pattern of the rat gene in testis suggests an important role for this gene in meitoic stages and/or early stages of spermiogenesis. [provided by RefSeq, Jul 2008] (NCBI Entrez Gene Database, 10420)
Link: http://www.ncbi.nlm.nih.gov/gene/10420
Set type: interacting protein
Association: protein-protein associations from low-throughput or high-throughput protein-protein interaction data
Measurement: association by data aggregation

Genes (189):
PIP4K2C, BRD3, ATF2, SACK1A, PRKAA1, ALPK3, ABL2, BCR, ACVR2B, NEK11, SSB, SRC, ATAD3B, TNFRSF14, FER, TUBA1B, HIPK1, MAPK6, TAF1, GFPT1, MAPK9, PAK4, C2CD5, YES1, PRKCD,
HSP90AA1, EPHB1, INPPL1, ANAPC7, TANK, PRKCB, CLK1, PDE4A, DCTPP1, DOK2, MAP4K2, CDC37, PKN3, CCNH, AURKA, SEC16A, SRRM2, TTN, ATP5F1C, ACTB, CDK2, WEE1, EIF3J, CDK7, MAPK1,
PRKD2, LIMK1, PTK2, MARK2, TNK2, CAD, TBKBP1, BRAF, AFF4, SHC1, CAMK2D, LSM14A, AAK1, TMEM94, MAX, PDPK1, EPHB2, TNK1, ACVR1, PRKCA, PKMYT1, G3BP1, JAK2, MAPK10, AP2A1,
HCK, CSK, ANAPC5, AP2B1, MNAT1, KIT, TMX1, MAP3K3, MAP2K2, CAMK2G, CFL1, MAP3K11, MELK, DDR1, SIK3, COQ8A, EPHB4, RPS6KA3, CSNK2B, CDK9, LIMK2, NCK2, MAPK14, SYK, CDK5,
GAPVD1, SLK, GSK3B, EIF2AK4, ATP5F1B, DSTN, TNIK, ACOX3, HRNR, RIPK2, TEC, EPHA7, MAPK3, CDK12, DOK1, FGFR1, MLLT1, TGFBR1, CSNK1D, CSNK2A2, TAOK1, DCK, ULK3, NEK9, BTK,
TAOK3, ALDOA, DYRK1A, SPEG, PKN1, TBK1, MAP3K2, ADCK1, PRKDC, PTK2B, PLK4, ARAF, GRAMD1A, CAMKK2, BMP2K, FKBP5, YWHAB, MARK4, MAP4K5, LYN, STK16, RPS6KA2, ATP5F1A, FRYL, NLK,
HNF4A, CSNK1A1, CDK1, BMPR1A, AURKB, ABL1, CAMK2B, PRKAB2, AZI2, PRKCQ, ANP32A, PDHA1, ZBTB1, NQO2, SIK2, GSK3A, E2F1, PTPN18, GAK, NTRK1, AP2M1, MAP3K4, CSNK1E, PRKAB1, HSP90AB1,
EIF2AK1, RPS6KA1, FYN, CSNK1G3, ACVR1B, MARK3, ADK, TYK2, ACTN4, ADAM28, CSNK2A1, JAK1, ANXA2, MYC
